# GM2345

Organism: Homo sapiens
Source: Harmonizome dataset BioGPS Cell Line Gene Expression Profiles
Set type: cell line
Association: gene-cell line associations by differential expression of gene across cell lines
Measurement: gene expression by microarray

High expression (671):
PIAS2, SERPINI1, FRZB, CNIH3, FAP, MAFB, EML1, CCKAR, AMPD3, POU3F2, KCNJ15, FOXG1, PLXDC1, CCDC102B, TMEM100, WDR25, PCDHGA10, ST8SIA5, ETV1, CDH9, NTS, BRINP3, GPR15, CXCL14, ZIC1,
PIN1P1, SSX2IP, RASSF9, KLHL2, TRAPPC13, YWHAQ, RAP1A, HIGD1A, FAM76A, RNF11, ELOC, ALAD, ZNF83, PTPRG, NDUFB4, SUMO1, MORF4L1, WRN, EHBP1, RBM22, PHTF2, UTRN, CLEC2B, SLC25A12, ZEB1,
STAG1, OSBPL8, SIK2, PPP1R12A, RBM3, IFT22, NDFIP1, POT1, CDC50A, HNRNPH1, WDR7, TCTN2, TMEM131, DMXL1, NOVA1, SOBP, MEG3, BMERB1, KCNE4, ZFX, DENND2A, LMO3, ZMAT4, IDO1, SPINK5,
FAT4, LRRC15, FRS2, SLCO2A1, LMO2, TEC, WIF1, TNFSF4, AQP1, CACNA1A, CALCRL, GREM2, EGLN3, PHF14, ADAM12, DDO, SYNJ1, CDKN2C, ZNHIT1, CHMP5, STXBP3, COXFA4, DPYD, TCF12, RPS26,
SRSF11, ZNF226, RGS2, SUCO, MEIS2, ABCA1, HDAC9, ATXN1, ARL6IP1, ATP2C1, SELENOF, CROT, PLPPR4, SEC61G, DLX2, RP2, FUBP3, LAMTOR3, PDCD10, PAM, HS2ST1, LGR4, S100PBP, SNRK, ACVR2A,
TAF2, ZNF432, DCTN6, FAM13B, ATG4A, EVI5, SERINC1, TMA7, TCEAL9, PCMT1, HES1, C6orf62, SRP9, TOX, SETMAR, SSPN, KRABD4, DDX5, PID1, NDP, RAMP3, BEND5, HSPB3, HEPH, OTULINL,
CHRNA9, TMEM255A, ANOS1, KCNAB1, RCAN2, SLC1A3, MAB21L1, COL21A1, MXRA5, LPL, PTHLH, TLR4, VSNL1, COL8A1, GPM6A, MCTP2, SP2, PPP4R2, ZNF528, KCNJ14, TIPARP, MEX3C, IFRD1, RACGAP1, NCKAP1,
PFKFB3, KIAA0232, TOB1, SPATS2L, ARSJ, LSM5, COX7A2, PPP1CB, GLIPR1, BLTP1, CAPZA2, MMP14, C1D, NDUFB2, BAG5, MIR22HG, MCHR1, ABHD3, FGF5, LRP12, PEX3, CTNNB1, COA1, ZHX3, TPRKB,
SAXO6, PCOLCE, SYNC, EOGT, H2AZ2, SNHG14, IL11RA, STK17A, DOP1A, BNIP2, FZD1, NECTIN3, MEF2A, ACTG2, MBIP, MON2, NLGN4X, LYPD1, ABCA8, BICDL1, RIPOR2, NCAM1, PCDH17, CHI3L1, RGL1,
C1orf54, RDH5, SPOCK2, CDO1, COLEC12, ZNF480, SLC7A8, FANCL, NDUFB7, ZNF385D, PIPOX, ZFYVE26, RNF111, RTN4, TANK, REV3L, TBCC, ZFYVE21, HIF1A, F2R, ANKRA2, STIL, EIF4E, UBE2W, GAPDH,
NDUFA5, PSPC1, ADAM9, UFL1, RPA1, EFS, PJA2, SEM1, ETFDH, HAUS6, MRPL19, MAP3K7, WLS, AZI2, RANBP6, SARAF, SYNRG, CDK2AP1, ZBTB20, TBCA, SERINC5, SDHC, EID1, ANXA2P1, SLC35A5,
TMBIM4, BPGM, ATG2B, YY1AP1, ZNF764, CDKN2A, UBA3, PGAP1, NCAPG2, GFOD3P, ZFAND6, HSPA13, VCPKMT, CCNT2, DUSP11, OXSR1, CCNC, SLC38A12, PPFIBP1, KANK2, YTHDF3, MILR1, NACAD, SETBP1, SCG2,
SCG5, PRRX1, TGFB3, CDH6, LGR5, VSIG10, BLZF1, FAT1, RHD, COL1A2, PRKD1, PCDHB17P, SOCS6, TM2D1, SNN, SCAF8, KRT10, RAB23, TMED7, HEXB, CD164, PPP2CB, ENPP1, PCNX4, TPST1,
POMP, B2M, BACE1, MYL6, PIK3R1, KRR1, ITGB8, EPM2AIP1, CPOX, LIN7C, PLEKHO1, PRIM2, ENC1, MAPK6, ZNF112, TUBA1A, STARD13, TIA1, CCDC25, CBX3, CHSY1, GTF2H5, KAT2B, TVP23B, SP3,
ATG3, SSBP2, ACTR3, DNAJC24, COQ7, MEOX2, DENR, RBM48, GNAI1, GBP1, RSRP1, CHM, PCDHA5, TANC2, ANKRD36B, SOX2, DNAJC22, LBP, ADCY2, SCN1B, LRRC17, TRIM9, ANGPTL2, EYA1, CFI,
RASA4, SAP30, ARMC9, ALK, TCAF1, SACM1L, DDX3X, SUN1, RAPGEF2, VPS4B, NDUFB1, TBXAS1, YES1, GADD45GIP1, CHST2, NSL1, ASCC3, FAM3C, TP53I11, OGN, SEC24D, TMEM184C, CDKN2AIP, ZNF180, TRAPPC11,
DOK5, CD82, ACVR1B, SKIC3, COPZ2, TCF4, RAB28, ITGB5, GRAMD2B, RPS27A, CDK17, ARHGAP11A, DBR1, CILK1, ADI1, ARHGEF6, ATP5PB, MED23, TMEM165, GAREM1, DKK3, DOCK4, FBXO3, ZDHHC17, CDH2,
RBL1, COPS2, AKAP8L, TRPC1, TUT7, METTL9, NDUFB6, OXR1, IGF2BP3, KLC1, PLPP1, POSTN, HMGB2, CDC40, SOAT1, PRAMEF10, SCP2, ANKRD10, IGFBP5, GASK1B, HOPX, INO80D, EPHA3, MAN1C1, PAMR1,
KIT, ACSS3, ZNF654, WFDC1, DNAJC17, FAM107A, DLK1, GPRASP1, MST1L, FOXF1, BEAN1, PCNP, CMAHP, LHX2, ACTL6A, HAUS3, APPL1, SNAP25, AGPAT5, TCIM, KLHL20, CAND2, RECQL, IL13RA2, MRTFB,
SLTM, PLSCR4, TAX1BP1, LAMP2, COL4A5, AVL9, CIRBP, PGRMC1, MXRA7, MXRA8, CH25H, TRAK2, UBA2, AP5M1, KLF10, NEFM, RIOK3, FOXD1, IL7, OAZ1, DCAF6, SATB2, AFAP1, ZBED5, RAD23B,
FOXO1, RNF24, TSPAN9, VPS13B, USP18, FLG, CREBBP, NEAT1, FTH1P5, MICU2, AGGF1, NRN1, ATG12, PEX7, NRG2, CTNNBIP1, NDOR1, BEX1, PTPN12, SOCS2, CLCC1, WDR47, ZNF134, CASP6, LRRFIP2,
SYNM, NCK1, FNBP1L, LOC100129361, NFASC, APC, CENPQ, KCTD9, NPAS3, GCNT1, MAGEC2, BAALC, MAPK10, CLCN4, SP140L, LYRM9, PRUNE2, RTN1, SLC22A17, GAL3ST4, HAPLN1, PCDH9, SNED1, SDHAF3, EGR3,
MOXD1, GPR50, SAT1, SEPTIN7, PSMC2, MYO15B, ADCY1, KBTBD2, NACC2, ACVR1, FRG1, LAMP1, UBE2K, CDK19, AOPEP, ATP5ME, SYF2, BCL10, NXT2, NRP1, SS18, SNX7, GTF2F2, MSRA, PIGK,
ARMCX1, ROBO1, TOGARAM1, TNKS, FBXO11, REST, LUC7L2, NAA38, ITPR1, STEEP1, SNRNP27, CASP3, SPCS3, BEGAIN, GULP1, DBF4, CCNE2, SMPDL3A, C1RL, EDIL3, ZZZ3, GBE1, SEC24B, PCYOX1, NAA50,
TMCO1, APOA1, PHF20, COX16, DBT, EIF4G2, KIF1B, HBP1, ADAM10, GLMN, RNF38, MBOAT2, KLHL27, PPA2, MEF2C, MST1, SEMA5A, MAFK, C8ORF60, IQGAP2, LUM, FHOD3, HCFC2, PTGDS, CD4,
CYRIA, SMARCE1, H2AZ1, SELENOP, DYNLL1, VPS13C, AGK, SLFN12, TACC1, THOC7, VPS35L, MTO1, ATG5, FMR1, ID1, ZNF516, CACNA2D3, IBTK, TRIP4, XPO1, PPIP5K2, PDP1, QKI, HNRNPH2, KIDINS220,
FYN, ABCC6, LGALS3, KYAT3, MPHOSPH9, ZNF107, MAP4K3, BBS9, TSPAN5, CAMSAP2, CASD1, VPS45, ARHGEF9, CETN3, FTH1, WDR19, MRC2, ACTR6, RAP1B, RWDD3, CEP97

Low expression (761):
KCNIP2, SLC7A5, KCTD17, RPS3, CLTCL1, ANKRD2, DPF1, VPS4A, HPS6, KIFC3, TPT1, FBXO7, KCTD20, GOT2, RPL3, TRAPPC2L, APRT, SDAD1, RPS13, LAS1L, ATXN2L, COQ9, NHEJ1, POLDIP3, NUP93,
FBRS, SQLE, ATIC, CCNI, LGI2, THOC5, TMEM214, OGFOD1, BAK1, HYOU1, RPS4X, TMEM208, FLOT2, BSPRY, DRG1, HUWE1, TMEM62, CIAO2B, GRSF1, CLK3, SLC39A4, SMYD5, CNOT1, GATAD2A, KARS1,
MYO19, EIF4B, COA7, PDCD11, PAK4, SLC38A10, MPST, CSNK2A2, SPATA2, PTPN9, RCHY1, TCTN3, KATNB1, BRD7, SREBF2, TRIM27, CHMP1A, APEX2, CIAPIN1, CARM1, ZDHHC7, THAP11, MAP2K3, GLI2, DESI1,
RPS9, NRGN, LIPE, HSF4, BYSL, ERGIC3, DLAT, BRD4, GORASP1, PTDSS1, SLC38A7, XRCC6, CFDP1, AARS1, PTGS1, RNF19B, PABPC4, ANKRD11, FADD, USP21, GRIK5, MRPL48, AHCY, PLD2, RGS10,
BRMS1, HSPD1, NFATC3, PPP1R11, ALG12, EEF1G, PSAT1, TARS1, CERS2, NINJ1, KDM5C, MCM3AP-AS1, NARS2, MRPS31, SF1, MRPL35, EIF3D, SCAMP2, CAPN10, IMP4, SLC7A6, MED15, ADSL, SBF1, PLA2G15,
YTHDF1, RBM4B, TUFM, MORC2, RPL13, NCAPH2, POLR2A, MPP3, TNRC6B, ELAVL4, PLXNB3, TRPC4AP, RTL10, PABPC1, IRF3, AFTPH, ATF4, TMEM185B, RPUSD2, INPPL1, DDX28, MARK2, DENND4B, TIMM23, CCDC86,
COX4I1, RPL13A, SF3B2, RPL4, PHLPP2, TOE1, C3orf36, CCT3, HMBS, MARCHF5, CABIN1, FNDC8, MON1B, TNFSF9, RPS6, CLEC4M, RPS24, PRRC1, IFRD2, TTLL12, KLF3, USO1, ZC3H15, DFFA, IRF2BP1,
UBIAD1, VARS1, BRD9, MMS19, PTP4A3, TTC27, ATF6, PCCA, UCK2, CHKA, DPAGT1, DNAJB12, VDAC2, RNF220, CTDNEP1, SNU13, PACSIN3, UTP3, TMED3, MTHFD2, CD1A, PPM1G, PIK3C2B, RPL12, HMOX2,
IGHM, TERF2, ZKSCAN3, SCO2, ITPKC, PPME1, CACTIN, GFUS, EIF2B4, FKBP8, KMT2A, EIF2S2, B3GAT3, CASZ1, USP10, ERAL1, CDK16, C9orf78, RPL10A, ETV4, GGA1, STK24, FASN, BCS1L, PCSK7,
TTC4, PRPF4, ARVCF, PPP2R2D, PREB, SRP14, SLC29A1, ERP29, HINFP, CSK, CPNE7, GIT1, CLNS1A, RPLP0, SMG7, BOP1, ZDHHC18, CAD, GPHN, DHCR24, PEBP1, MLLT10, GPI, MRPS16, TMEM223,
RPL32, GLRX3, TUBGCP2, ALDH18A1, MPZL1, GNAL, EIF3E, GOT1, VAC14, SRC, ST6GALNAC4, EIF3A, BBS4, CCT4, PIGO, RPL36, TRMT2A, CCT7, WASF2, UROS, SMCP, EDN3, NCLN, PTGES2, PCK2,
VDAC1, EGLN2, GLB1L, RPL7A, GCAT, DCAF7, RBM15B, MRPS2, HNRNPF, TAF1D, PGD, MTX2, DHCR7, FBXL2, PPIF, NPM3, DPH5, SMG5, GID8, MC1R, UNC119, MIEF1, OGFR, PES1, YIF1A,
DKC1, DHRS2, GTPBP4, IMMT, RPL35, PGAP3, NOLC1, SLC1A5, PCBP1, ADAP1, BFAR, DNAJA3, RAP1GAP2, IMPDH2, MLF2, ATAD3A, ARFRP1, ARMC6, CRELD2, DNPEP, GDI2, CDC123, PDGFB, UBA1, ALG8,
SYMPK, PPP2R5A, TCF25, EIF3L, GRWD1, NLE1, RIPOR1, C11orf71, RBM14, GCDH, IPO5, NPM1, SUPT5H, SLC25A5, POLR3E, COASY, TTC31, EHMT2, AAAS, UCKL1, MRGBP, TRIM28, GNPAT, LYPLA2P1, SPATS2,
NIPSNAP1, RPS10, DNAJC6, B4GALT3, LZTR1, BCL2L1, RRP7A, AGPAT1, LARP4B, TOMM40, GFOD1, SHMT1, TMEM51, PTOV1, AP1B1, POLDIP2, NAT10, POLR2C, PISD, USB1, RPL36A, EMC8, RHOD, BRF1, FNBP1,
CASKIN2, HDHD5, SLC52A2, DALRD3, MDN1, ITCH, ESD, SSBP3, LYRM4, MRPS34, LRRC20, GPR137, HDGF, NOL6, SHMT2, VPS35, NACA, CS, CNPY3, VPS72, STAT6, PSME3, ATP5F1B, THAP4, HECTD3,
TMEM97, ADRM1, TKT, PLEKHJ1, SUCLG1, BLTP2, EIF3I, PIEZO1, NAAA, MRPS27, SLC12A4, RANGAP1, SIGMAR1, GARS1, RB1, XRCC1, NME1, WAC, WDCP, TMOD1, PPRC1, ANKRD17, UIMC1, TSPAN1, HLA-DPB1,
UBAP1, SLC48A1, CKLF, MAPK8, RNF216, MCRS1, ADPGK, TRAPPC4, CCT5, SF3A1, ECD, CD55, RAD23A, GIPC1, ZNF444, FADS1, NELFB, ACTR1B, MED22, PLEKHA6, HSPG2, RANBP10, AHDC1, CNNM2, UBE2O,
TRAF2, ITSN1, RRP12, ZSWIM8, TRIB3, MAP2K2, GLUD1, RPLP2, TOMM22, SLC5A6, SMARCD1, COA4, METTL8, SPTLC2, GATB, STK26, RPL8, SMARCC2, ASCC2, PRICKLE3, PLXNB2, DPH2, ARL2BP, ZNF593, DNAAF5,
GMPR, PRDX3, POLR2F, PMS1, CALCOCO1, PPA1, FBL, TMEM260, CAPN1, RHBDF2, SLC25A1, ZBTB17, MAP3K10, PPAN, RHOG, TOMM34, TM7SF3, IPO4, GMPPB, SORD, ERO1A, PCBD1, SCAMP3, HTATIP2, PTPN18,
CREB1, TRIM3, HDAC7, WDR74, PER1, TCOF1, EEF1D, MAPKAPK5-AS1, TST, RFPL3, TSLIG2, PITPNB, AAR2, XRCC5, APEH, CLCN7, STARD7, SRRD, HNF1B, KPNA3, USF2, TCF15, CORO7, SF3B3, REXO2,
ANKRD49, REL, KHSRP, ADPRM, ARHGEF11, MEAK7, SEC24C, ARCN1, ARFIP2, KPNB1, SNRPA, AP2A2, SPG7, EXOSC4, SRCAP, ADCY3, INA, EXOSC5, AFG3L2, TUG1, PATZ1, NOP56, ARMC7, TTI2, NIP7,
LGTN, CTDSP1, PARP1, POLG, F11R, LRRC8B, EPN1, KIF1C, GRINA, GNL3L, RPL19, NPR1, STAU1, HSD17B10, VANGL1, MTERF4, BCAP31, ZXDB, CST3, TBC1D4, MRPL49, TXNRD2, SYNGR2, TRAF6, SENP3,
RECQL4, PYCR1, ZPR1, BAHD1, CEP164, MCCC2, FXR2, LYPLA2, TK2, GLUD2, NUDC, RNF126P1, KNOP1, DCLRE1A, NPRL2, GDI1, ATXN10, PKN1, AKT2, TOB2, CEBPG, LARP1, ARHGEF1, PUF60, FOXK2,
RNASEH2B, B4GALT2, GALNS, DENND1C, PBX2, RBM10, WRAP53, HERC5, NELFE, SNAI1, ALG3, MVK, LRRK1, DLEU1, MISP, MRPS7, POU5F1P4, IL27RA, CYC1, CPSF1, ERCC4, MLST8, LAMC2, SF3A2, UNKL,
MAP3K11, KIAA0930, CD52, NUDT2, GSK3A, DELE1, MPI, YIPF2, PRRC2A, SKIC2, IGHG1, EIF3B, TMEM268, SLC25A6, PLEKHM2, MTERF3, RPS16, HGH1, RAB11B, PPP2R5D, MRPL2, PRPF40A, PRKRA, TFAP4, TLR6,
KIAA1549L, CRYGD, PARVB, TCIRG1, DDX19A, XPNPEP1, RUVBL1, CIZ1, WDR59, ZNF219, BMP2, WNT10B, NR2F6, SNAP29, MUTYH, RIC8A, UBAC1, HMGA1, CFB, SH3GLB2, RNF10, KIR2DL5A, DCPS, HAUS7, SACK1E,
AGAP1, RAPGEF3, RUSF1, SPP2, FXYD5, RPL31, ATXN8OS, CNNM1, SLC35A2, RBM41, TRIM26, POLR3D, DDX50, ZNF668, NIPAL3, AXIN1, CAMK2G, SFSWAP, PIP, SAR1A, TCF20, GRK6, RCE1, PLD1, CCNJ,
SMCO4, LMF1, CST2, MRM3, CCDC121, STK25, TMEM39B, DOK4, UXT, TADA3, CNOT3, MINK1, GPR135, MAPRE1, ACO2, CSTF2T, ANAPC1, HOXB6, VDR, PSMB5, POLE, XPC, ZNF197, ERC1, NAGA,
AHSA1, AOC3, NCOA4, H4C2, NHP2, TMEM147, SIX5, MGAT1, GSE1, COX15, BCAS4, DEF8, FDFT1, SCARB1, DNM1L, TGDS, CBY1, STX6, CD53, JOSD1, LBR, PHKB, FAM174B, HAX1, FTSJ3,
DUS1L, ORMDL2, WDR12, AUP1, LRRFIP1, BMS1, MTMR2, MED12, ARAP1, AKAP1, DDIT4
